POU2F2 human tf ARCHS4 coexpression
Homo sapiens, Enrichr library ARCHS4 TFs Coexp

Set type: genes whose expression correlates most with the named gene across public RNA-seq samples
Resource: http://amp.pharm.mssm.edu/archs4

Genes (299):
KLF13, TFAP2B, TCEAL5, STMN4, CIITA, LINGO1, PNISR, GRAPL, GMIP, RNF44, ETS1, CARD11, NCF1, HLA-E, KDM6B, CORO7, INA, ARHGAP4, EVI2B, C11orf91, TNRC6C, NCKAP1L, FCHO1, ARHGAP30, RP11-330H6.5,
FMNL1, SPRED3, RAPGEF1, CCDC69, TNFRSF14, BTG1, PSTPIP1, PLEKHA2, INPP5D, APBB1IP, CYBC1, PIK3AP1, SYT4, RTF1, HLA-DQA1, FCMR, SIPA1, CD48, PPP1R9B, MSTO2P, STMN2, MAP4K1, BASP1, CYB561A3, WIPF1,
ELAVL3, IGHD, SOBP, FIMP1, MPHOSPH8, RFTN1, CCNI, TLE5, LILRA1, YPEL1, UBALD2, ARK2C, CRTC2, SLC2A6, SH3BP1, EFHD2, ARHGAP45, RASGRP2, ZC3H12D, DOCK2, CELF6, DDAH2, RP11-83J16.3, ANKRD13D, SP140,
IL4R, MICAL1, CDKN2D, PLEKHM1, LRCH4, SYT3, EHD1, HLA-B, P2RX5, IL10RA, NICOL1, RNF166, ABCA7, ATP5F1E, LILRB1, DOK3, LCP1, RASSF5, GAL3ST4, PGM2L1, NAPSB, FCER2, ARHGAP9, CELF4, FCRL3,
GNG3, GDAP1L1, PTK2B, TNFRSF1B, HLA-DOA, STK10, MATCAP1, GNAZ, ALOX5, MIDN, ZMIZ2, MAP6, ACAP1, ARHGEF1, NIBAN3, CLEC17A, RP11-564A8.8, CARMIL3, GAP43, UBAP1L, WDFY4, DTX1, DENND4B, PARVG, CD53,
FNBP1, PIK3R5, SH3BP2, SH2B2, STAT6, ARHGAP27, NACAD, DENND1C, SPIB, CD22, CNIH2, KDM4B, SPI1, TGFB1, PSD4, MYO9B, GRK2, SEMA4D, CFP, HVCN1, CYTH4, PAK3, CXCR5, MYO1G, TRAF3IP3,
C1QL4, H3-3A, NLRP1, FGR, DBNL, IRF5, MS4A1, TUBA1A, MOB3A, FGD3, UNCX, FCRL2, ADAM8, TLR7, PACS1, CD37, CARMIL2, PLEKHO1, TMC8, LIMD2, LHX5, SCIMP, CELF5, LPAR2, SRRM3,
VAV1, ARRB2, SH2D3C, TMEM121B, CD79A, RELB, HCLS1, SMAP2, MARCHF1, FBLL1, TBC1D10C, TMC6, SEPTIN6, RAC2, FCRL1, HOMEZ, NCF1C, TLR10, SIGLEC10, JAK3, PAX5, C22orf42, RHOG, FAM78A, CCDC184,
LILRB2, LYN, FCGR2B, PIK3CD, RP11-563H6.1, PPP1R18, SOX12, COX7BP1, HCK, KIF21B, SYK, PIP4P1, MAP1B, PRRC2C, GPSM3, CSK, LHX1, ORAI2, DOCK8, FGD2, PLCB2, GPC2, AC133141.1, RASAL3, PRKCD,
ATP2A3, ICOSLG, RALGPS2, CORO1A, GNG8, HLA-DOB, BLK, GS1-393G12.13, ATCAY, MYT1, LRRC24, KCNH8, CD72, TFEB, SASH3, NAGK, SIGLEC14, NSUN5P2, PTPN6, BACH2, ARHGAP25, MAB21L3, ZRSR2, THEMIS2, LAPTM5,
TBR1, SBK1, TTC9B, FCRLA, LSP1, ST3GAL2, RIPOR2, PTAFR, RCSD1, CAMK2N2, GNAI2, UBE2R2, BTLA, TRAF1, XKR4, SLC43A2, DPEP2, TNFRSF13C, CCDC88B, IGHM, CD180, IKZF3, NFKB2, MYO1F, ITGAL,
HLA-DMB, CD19, CYTH1, NLRC5, MPEG1, DIO3, AC009014.3, ISLR2, MARCHF9, TBC1D27P, RILPL2, CASTOR3P, IL21R, RP5-878I13.1, AKNA, RUNX3, WAS, LRRC25, CD79B, TMSB10, KIF5C, BTK, BICDL1, NCAM1
